Organism: Homo sapiens
Source: Enrichr library PhenGenI Association 2021
Set type: genes mapped to variants associated with a trait
Resource: https://www.ncbi.nlm.nih.gov/gap/phegeni

Genes (223):
ABL1, ABTB3, ACKR1, ADARB1, ADGRG6, AHR, AMD1P1, ANGPT1, ARSB, ATP5F1AP4, C2, C6orf15, C6orf62, CA8, CACNA1I, CACNG3, CCL1, CCND3, CCNG2, CDH4, CDK6, CHCHD2P4, CHRNA9, CNTNAP2, CRBN,
CROT, CSF3, CSMD1, CXCL2, CYCSP3, DOCK1, DOP1B, DPF3, DPP10, DSCAM, EGFLAM, EHD4, ENPP1, EOGT, EXOC5, FAM184A, FAM241B, FBXO11, FGGY, GAS1, GLIS3, GMNN, GOT2P1, GRIP1, GSDMA,
GSDMB, HCG22, HCG4P11, HIVEP2, HLA-B, HLA-C, HLA-DRA, HLA-F, HLA-F-AS1, HMGB1, HNRNPA1P74, HSP90AA6P, ICE2P1, IFI16, IGSF10, IKZF3, JAKMIP1, KCNIP4, KIDINS220, LARP1BP1, LARP7P4, LARS2-AS1, LIMD1, LINC00297, LINC00603,
LINC00644, LINC01010, LINC01029, LINC01049, LINC01060, LINC02914, LITATS1, LOC100288866, LOC101927066, LOC101927254, LOC101927874, LOC102467080, LOC102724103, LOC102724140, LOC284294, LRRC3C, LRRC7, LRRK2, LSP1P3, MAD1L1, MED24, MICAL3, MIR4445, MIR4675, MIR4693,
MIR4790, MIR548A1, MIR548AG2, MIR548BA, MIR5704, MIR6082, MIR6884, MRPL50P1, MRPS21P6, MRPS35P1, MTHFD2L, MTND1P20, MTND1P36, MTND2P7, MYO10, NDST3, NEIL2, NGFR, NOS1AP, NT5C3AP1, NUDT15P1, OR7H1P, ORMDL3, PARP14, PKN2-AS1,
PLCB4, PLCL1, PLCL2, PLXNA4, PPARGC1B, PPBPP2, PPM1AP1, PRF1, PSD3, PSMC1P10, PSMD3, PTGER4, PTPRD, PURPL, RAB7A, RAD17P1, RAD51AP2, RASAL2, RBBP6, RELN, RGR, RNA5SP135, RNA5SP144, RNA5SP433, RNF32-DT,
RPH3A, RPL10AP3, RPL10AP9, RPL18P7, RPL21P36, RPL26P31, RPL35AP22, RPL3P3, RPL3P4, RPL6P22, RPL7P13, RPL7P17, RPS27AP4, RPS27AP7, RPS27P18, RPS29P6, RPS6P13, RPS6P20, RPS6P21, RPSAP20, RPSAP29, RPSAP47, RSL24D1, SALL3, SCAI,
SEMA6D, SEZ6L, SGCG, SGMS1, SHH, SKIC2, SLC24A3, SLC35D4, SLC36A4, SNORA70C, SNORD124, SNORD138, SOX1, SUMF1, SYNE2, TCL1A, TECRL, TEKT5, TEX29, TGFA, THRA, TMEM132E-DT, TP53TG1, TRC-GCA6-1, TRPS1,
TRQ-CTG1-3, TSBP1, TSPAN5, TUNAR, TUSC3, TXNP2, UBE2L5, UNC5C, UNGP2, VN1R18P, VRK1, VSNL1, WASF5P, WFDC1, YY1P1, ZBTB10, ZDHHC20P1, ZFAT, ZNF461, ZNF567, ZNF567-DT, ZNF699, ZNF850

Set: Neutrophils
